Organism: Mus musculus
Source: miEAA, GO Annotations indirect mature

microRNAs (1):
mmu-miR-30e-5p

microRNA set: pantetheine-phosphate adenylyltransferase activity (GO:0004595)
